Organism: Macaca mulatta
Source: Gene Ontology annotations
Aspect: molecular function
Further genes annotated only to more specific terms: 489
Evidence codes: IBA biological aspect of ancestor; IEA electronic annotation

Genes annotated directly (2):
- C1QTNF1 (C1q and TNF related 1): enables, IBA; IEA
- THRSP (thyroid hormone responsive): enables, IBA; IEA

Genes annotated directly: enables, IEA (14):
- SPRY2 (sprouty RTK signaling antagonist 2)
- LOC711810 (lithostathine-1-alpha)
- CDKN1A (cyclin dependent kinase inhibitor 1A)
- CDKN1C (cyclin dependent kinase inhibitor 1C)
- USP10 (ubiquitin specific peptidase 10)
- BRCA2 (BRCA2 DNA repair associated)
- FRAT1 (FRAT regulator of WNT signaling pathway 1)
- SOST (sclerostin)
- WWP2 (WW domain containing E3 ubiquitin protein ligase 2)
- PSENEN (presenilin enhancer, gamma-secretase subunit)
- SERPINA12 (serpin family A member 12)
- KCNAB1 (potassium voltage-gated channel subfamily A regulatory beta subunit 1)
- FBXO5 (F-box protein 5)
- CDKN1B (cyclin dependent kinase inhibitor 1B)

Genes annotated directly: enables, IBA (5):
ERH, NLRC3, NLRC5, NLRX1, SLC4A1AP

GO term: molecular function inhibitor activity
A molecular function regulator that inhibits or decreases the activity of its target via non-covalent binding that does not result in covalent modification to the target.
Identifier: GO:0140678
Parent terms: is a molecular function regulator activity
Child terms with annotated genes: enzyme inhibitor activity (396); signaling receptor inhibitor activity (26); ATPase inhibitor activity (5); transcription regulator inhibitor activity (39); receptor ligand inhibitor activity (11); transporter inhibitor activity (32)
